Organism: Homo sapiens
Source: DisGeNET, all sources
Class: Disease or Syndrome

Score 0.1 to 0.3 (2):
SMN1, SMN2

Score below 0.1, mostly text-mined (8):
STMN1, SNRPN, SNURF, APOE, LMNA, MAP1B, SETX, BICD2

Disease: Proximal spinal muscular atrophy
UMLS: C4024957
